Gene list: Clonus
Species: Homo sapiens
Database: Enrichr library DisGeNET
Set type: genes associated with a disease
Resource: https://www.disgenet.org

Genes (38):
KIF1A, ERLIN1, PLPBP, IFIH1, MT-TL1, VPS37A, MT-TQ, CCT5, ABCB7, SEPSECS, TSEN2, KIF1C, CAV1, OCRL, SLC25A15, KCNT1, TANGO2, BRAT1, MT-CO1, MT-TH, SLC16A2, AMPD2, ZFYVE26, IGHMBP2, MT-TW,
MT-ND6, NIPA1, MED17, MT-ND1, MT-ND4, MT-ND5, MT-TS2, MT-TS1, PC, MT-CO2, MT-TF, HIKESHI, MT-CO3
